Phenotype: increased cellular free fatty acid level
Species: Schizosaccharomyces pombe
Database: PomBase single-locus phenotype annotations
Description: A cell phenotype observed in the vegetative growth phase of the life cycle in which the amount of one or more free fatty acids measured in a cell is higher than normal.
Identifier: FYPO:0006714
Synonyms: increased cellular free fatty acid level during vegetative growth
Parent terms: is a increased level of substance in cell during vegetative growth

Genes whose perturbation gives this phenotype (3):
- ssp1 (calcium/calmodulin-dependent (CaMKK) protein kinase Ssp1): ssp1delta (deletion, Substance quantification) PMID:28600551
- ssp2 (AMP-activated serine/threonine-protein kinase catalytic subunit Ssp2): ssp2delta (deletion, Substance quantification) PMID:28600551
- epe1 (Jmjc domain-containing protein Epe1): epe1delta (deletion, Substance quantification) PMID:28600551
